Organism: Homo sapiens
Source: miEAA, miRPathDB GO Biological process mature

microRNAs (9):
hsa-miR-138-5p, hsa-miR-143-3p, hsa-miR-185-5p, hsa-miR-199a-3p, hsa-miR-203a-3p, hsa-miR-451a, hsa-miR-487a-3p, hsa-miR-494-3p, hsa-miR-9-3p

microRNA set: placenta blood vessel development
